neurohemal organ
Homo sapiens, Harmonizome dataset TISSUES Text-mining Tissue Protein Expression Evidence Scores

A system of neurons that has the specialized function to produce and secrete hormones, and that constitutes, in whole or in part, an endocrine organ or system. (BRENDA Tissue and Enzyme Source Ontology, BTO_0002106)

Set type: tissue
Association: protein-tissue associations from automated text-mining of biomedical literature
Measurement: association by text-mining

Genes (20):
- NPS (neuropeptide S)
- UTS2 (urotensin 2)
- PROCR (protein C receptor)
- PCSK2 (proprotein convertase subtilisin/kexin type 2)
- CCL15 (C-C motif chemokine ligand 15)
- C1QTNF5 (C1q and TNF related 5)
- CCK (cholecystokinin)
- PHEX (phosphate regulating endopeptidase X-linked)
- CYCS (cytochrome c, somatic)
- LINC00207 (long independently transcribed non-coding RNA 207)
- GAST (gastrin)
- GUCY2C (guanylate cyclase 2C)
- NPR1 (natriuretic peptide receptor 1)
- AANAT (aralkylamine N-acetyltransferase)
- COX5A (cytochrome c oxidase subunit 5A)
- UCN (urocortin)
- CARTPT (CART prepropeptide)
- NOG (noggin)
- ADCYAP1 (adenylate cyclase activating polypeptide 1)
- PKM (pyruvate kinase M1/2)
